Relations of Homo sapiens KCTD9 in MSigDB transcription factor motif sets, through Pathway Commons

KCTD9 has its expression controlled by PAX4.